Organism: Schizosaccharomyces pombe
Source: Gene Ontology annotations
Aspect: molecular function
Evidence codes: IBA biological aspect of ancestor; IMP mutant phenotype; ISS sequence or structural similarity; NAS non-traceable author statement

Genes annotated directly (4):
- atg22: enables, IMP PMID:21307582; IBA
- avt3: enables, IBA
- SPOM_SPBC365.16 (uncharacterized protein): enables, NAS
- vba2: enables, ISS

Further genes annotated to more specific terms (11):
agp3 avt5 cat1 fnx1 fnx2 fsf1 odc1 ort1 put4 SPOM_SPBPB10D8.01 SPOM_SPCPB1C11.03

GO term: L-amino acid transmembrane transporter activity
Enables the transfer of an L-amino acid from one side of a membrane to the other. L-amino acids are the L-enantiomers of amino acids.
Identifier: GO:0015179
Parent terms: is a amino acid transmembrane transporter activity; is a carboxylic acid transmembrane transporter activity
Child terms with annotated genes: L-ornithine transmembrane transporter activity (1); L-histidine transmembrane transporter activity (2); L-tyrosine transmembrane transporter activity (1); L-glutamate transmembrane transporter activity (2); L-asparagine transmembrane transporter activity (2); L-aspartate transmembrane transporter activity (1); L-isoleucine transmembrane transporter activity (2); L-lysine transmembrane transporter activity (5); L-leucine transmembrane transporter activity (1); L-proline transmembrane transporter activity (1); L-serine transmembrane transporter activity (2); L-cysteine transmembrane transporter activity (2); L-amino acid efflux transmembrane transporter activity (1); L-arginine transmembrane transporter activity (3)
